Disease: sex cord-gonadal stromal tumor
Species: Homo sapiens
Database: Rat Genome Database disease ontology annotations
Description: A reproductive organ cancer that is located in the sex cord-derived tissues of the ovary or testis and derives from granulosa cells, Leydig cells, Sertoli cells, and fibroblasts.
Identifier: DOID:192
Synonyms: gynandroblastoma; gynandroblastomas; sex cord-gonadal stromal tumour; sex cord-stromal neoplasm; sex cord-stromal tumor; sex cord-stromal tumors
Parent terms: is a reproductive organ cancer; is a Gonadal Tissue Neoplasms
Child terms with annotated genes: ovarian sex-cord stromal tumor (2); Leydig cell tumor (15); Sertoli-Leydig cell tumor (3); granulosa cell tumor (28); Sertoli cell tumor (2); testicular sex cord-stromal neoplasm (4); Ovarian Gynandroblastoma (1); Thecoma (1)
Evidence codes: ISO sequence orthology

Genes annotated directly (1):
- INHA (inhibin subunit alpha): susceptibility, ISO PMID:8090730

Further genes annotated to more specific terms (44):
- AKT1 (AKT serine/threonine kinase 1)
- AMH (anti-Mullerian hormone)
- BMP4 (bone morphogenetic protein 4)
- CCND2 (cyclin D2)
- CDK4 (cyclin dependent kinase 4)
- CDKN1B (cyclin dependent kinase inhibitor 1B)
- CDKN2A (cyclin dependent kinase inhibitor 2A)
- CDKN2B (cyclin dependent kinase inhibitor 2B)
- CGA (glycoprotein hormones, alpha polypeptide)
- CMKLR1 (chemerin chemokine-like receptor 1)
- CTNNB1 (catenin beta 1)
- DICER1 (dicer 1, ribonuclease III)
- ESR1 (estrogen receptor 1)
- FANCF (FA complementation group F)
- FHIT (fragile histidine triad diadenosine triphosphatase)
- FLT1 (fms related receptor tyrosine kinase 1)
- FOXL2 (forkhead box L2)
- FSHR (follicle stimulating hormone receptor)
- GNAI2 (G protein subunit alpha i2)
- GNAS (GNAS complex locus)
- KIT (KIT proto-oncogene, receptor tyrosine kinase)
- LEPR (leptin receptor)
- LHB (luteinizing hormone subunit beta)
- LHCGR (luteinizing hormone/choriogonadotropin receptor)
- MGMT (O-6-methylguanine-DNA methyltransferase)
- PDGFA (platelet derived growth factor subunit A)
- PDGFB (platelet derived growth factor subunit B)
- PDGFRA (platelet derived growth factor receptor alpha)
- PDGFRB (platelet derived growth factor receptor beta)
- PRKACA (protein kinase cAMP-activated catalytic subunit alpha)
- PRKAR1A (protein kinase cAMP-dependent type I regulatory subunit alpha)
- PRKAR2B (protein kinase cAMP-dependent type II regulatory subunit beta)
- PRL (prolactin)
- PRMT5 (protein arginine methyltransferase 5)
- PTGS2 (prostaglandin-endoperoxide synthase 2)
- RARRES2 (retinoic acid receptor responder 2)
- SGK1 (serum/glucocorticoid regulated kinase 1)
- SMAD1 (SMAD family member 1)
- SMAD5 (SMAD family member 5)
- ST14 (ST14 transmembrane serine protease matriptase)
- STK11 (serine/threonine kinase 11)
- TERT (telomerase reverse transcriptase)
- VEGFA (vascular endothelial growth factor A)
- WIF1 (Wnt inhibitory factor 1)
